GO term: tRNA aminoacylation for protein translation
Species: Bos taurus
Database: Gene Ontology annotations
Description: The synthesis of aminoacyl tRNA by the formation of an ester bond between the 3'-hydroxyl group of the most 3' adenosine of the tRNA and the alpha carboxylic acid group of an amino acid, to be used in ribosome-mediated polypeptide synthesis.
Identifier: GO:0006418
Parent terms: is a tRNA aminoacylation; part of translation
Child terms with annotated genes: alanyl-tRNA aminoacylation (3); arginyl-tRNA aminoacylation (3); asparaginyl-tRNA aminoacylation (2); aspartyl-tRNA aminoacylation (2); cysteinyl-tRNA aminoacylation (2); glutamyl-tRNA aminoacylation (2); glutaminyl-tRNA aminoacylation (2); glycyl-tRNA aminoacylation (1); histidyl-tRNA aminoacylation (2); isoleucyl-tRNA aminoacylation (2); leucyl-tRNA aminoacylation (2); lysyl-tRNA aminoacylation (1); methionyl-tRNA aminoacylation (2); phenylalanyl-tRNA aminoacylation (4); prolyl-tRNA aminoacylation (2); seryl-tRNA aminoacylation (2); threonyl-tRNA aminoacylation (3); tryptophanyl-tRNA aminoacylation (2); tyrosyl-tRNA aminoacylation (2); valyl-tRNA aminoacylation (2); tRNA aminoacylation for mitochondrial protein translation (6)
Aspect: biological process
Evidence codes: IEA electronic annotation

Genes annotated directly: involved in, IEA (33):
- SARS2 (seryl-tRNA synthetase 2, mitochondrial)
- TARS1 (threonyl-tRNA synthetase 1)
- WARS1 (tryptophanyl-tRNA synthetase 1)
- DARS1 (aspartyl-tRNA synthetase 1)
- HARS1 (histidyl-tRNA synthetase 1)
- QARS1 (glutaminyl-tRNA synthetase 1)
- VARS1 (valyl-tRNA synthetase 1)
- HARS2 (histidyl-tRNA synthetase 2, mitochondrial)
- YARS1 (tyrosyl-tRNA synthetase 1)
- LARS1 (leucyl-tRNA synthetase 1)
- EPRS1 (glutamyl-prolyl-tRNA synthetase 1)
- RARS2 (arginyl-tRNA synthetase 2, mitochondrial)
- DALRD3 (DALR anticodon binding domain containing 3)
- TARS2 (threonyl-tRNA synthetase 2, mitochondrial)
- NARS1 (asparaginyl-tRNA synthetase 1)
- CARS2 (cysteinyl-tRNA synthetase 2, mitochondrial)
- IARS2 (isoleucyl-tRNA synthetase 2, mitochondrial)
- WARS2 (tryptophanyl tRNA synthetase 2, mitochondrial)
- RARS1 (arginyl-tRNA synthetase 1)
- LARS2 (leucyl-tRNA synthetase 2, mitochondrial)
- IARS1 (isoleucyl-tRNA synthetase 1)
- YARS2 (tyrosyl-tRNA synthetase 2)
- EARS2 (glutamyl-tRNA synthetase 2, mitochondrial)
- MARS2 (methionyl-tRNA synthetase 2, mitochondrial)
- SARS1 (seryl-tRNA synthetase 1)
- CARS1 (cysteinyl-tRNA synthetase 1)
- PARS2 (prolyl-tRNA synthetase 2, mitochondrial)
- DARS2 (aspartyl-tRNA synthetase 2, mitochondrial)
- TARS3 (threonyl-tRNA synthetase 3)
- KARS1 (lysyl-tRNA synthetase 1)
- VARS2 (valyl-tRNA synthetase 2, mitochondrial)
- GARS1 (glycyl-tRNA synthetase 1)
- MARS1 (methionyl-tRNA synthetase 1)

Further genes annotated to more specific terms (7):
AARS1, AARS2, AARSD1, FARS2, FARSA, FARSB, LRRC47
